Primary hyperoxaluria type 1
Homo sapiens, Harmonizome dataset CTD Gene-Disease Associations

Primary hyperoxaluria type 1 (PH1) is a rare disorder of glyoxylate metabolism characterized by the accumulation of oxalate due to a deficiency of the peroxisomal hepatic enzyme L-alanine: glyoxylate aminotransferase (AGT). Clinical presentation is variable, ranging from occasional symptomatic nephrolithiasis to nephrocalcinosis and end-stage renal disease with systemic involvement. (Orphanet Rare Disease Ontology, Orphanet_93598)

Link: http://ctdbase.org/detail.go?type=disease&acc=MESH:C536414
Set type: disease
Association: gene-disease associations by manual literature curation
Measurement: association by literature curation

Genes (1):
- AGXT (alanine--glyoxylate aminotransferase)
